Stathmin and breast cancer resistance to antimicrotubule agents
Homo sapiens, Enrichr library BioPlanet 2019

Set type: genes taking part in a curated pathway
Resource: https://tripod.nih.gov/bioplanet/

Genes (31):
- TUBA1A (tubulin alpha 1a)
- CAMK2D (calcium/calmodulin dependent protein kinase II delta)
- CD2 (CD2 molecule)
- CD3D (CD3 delta subunit of T-cell receptor complex)
- CDK1 (cyclin dependent kinase 1)
- CAMK2A (calcium/calmodulin dependent protein kinase II alpha)
- TUBA3C (tubulin alpha 3c)
- CD3G (CD3 gamma subunit of T-cell receptor complex)
- TUBA4B (tubulin alpha 4b)
- CD247 (CD247 molecule)
- PRKACB (protein kinase cAMP-activated catalytic subunit beta)
- PRKAR2B (protein kinase cAMP-dependent type II regulatory subunit beta)
- UHMK1 (U2AF homology motif kinase 1)
- STMN1 (stathmin 1)
- CAMK2G (calcium/calmodulin dependent protein kinase II gamma)
- CAMK4 (calcium/calmodulin dependent protein kinase IV)
- MAPK13 (mitogen-activated protein kinase 13)
- TSG101 (tumor susceptibility 101)
- PRKACG (protein kinase cAMP-activated catalytic subunit gamma)
- CD3E (CD3 epsilon subunit of T-cell receptor complex)
- TUBA8 (tubulin alpha 8)
- CAMK2B (calcium/calmodulin dependent protein kinase II beta)
- PRKAR1B (protein kinase cAMP-dependent type I regulatory subunit beta)
- PRKAR2A (protein kinase cAMP-dependent type II regulatory subunit alpha)
- TUBA1C (tubulin alpha 1c)
- RB1CC1 (RB1 inducible coiled-coil 1)
- PRKAR1A (protein kinase cAMP-dependent type I regulatory subunit alpha)
- CCNB1 (cyclin B1)
- HSPA5 (heat shock protein family A (Hsp70) member 5)
- TUBA4A (tubulin alpha 4a)
- TUBB1 (tubulin beta 1 class VI)
